mmu-miR-30a-3p
Mus musculus, RegNetwork

Targets (69):
Abcb7, Adamts5, Akap9, Amotl1, Ankfy1, Ankrd26, Apc, Arf6, Atp1a1, Calml4, Cmc1, Creb1, Ddx3x, Dusp8, Eif1, Emc4, Fbxo42, Foxj3, Foxp2, Gdf6, Gprasp1, Iscu, Kansl1l, Kmt2a, Lcorl,
Lhx8, Lhx9, Lrrtm1, Map3k12, Mecp2, Mef2c, Mospd2, Nhsl2, Npy2r, Nr2c2, Paip2, Pcdh17, Pex26, Pitx2, Pou4f1, Prkaa1, Prkag2, Pten, Rbm45, Rbmx, Rc3h2, Sap130, Scn9a, Sh3gl3, Slitrk3,
Spdya, Srsf4, Syncrip, Tbl1xr1, Thsd7b, Tnfaip8l2, Tnrc6b, Tob1, Tomm70a, Tsc22d2, Tsn, Ttn, Ube2r2, Vamp2, Vax2, Xpo7, Zbtb18, Zbtb34, Zfx
